Organism: Caenorhabditis elegans
Source: TargetScan Worm 6.2
Method: predicted from conserved seed matches in 3' UTRs; 8mer sites are usually the strongest, then 7mer-m8 and 7mer-A1

Predicted targets with a conserved site (133):
cblc-1, F45F2.11, flwr-1, sdha-1, gdi-1, ZK154.6, ztf-17, flp-19, rpl-10a, hsp-70, B0198.2, vha-5, F35G2.1, mdmh-35, F46H5.7, vps-35, T14G11.1, R11A5.6, zipt-16, aak-2, arr-1, rnr-2, nhr-71, T04C9.1, mca-3,
mct-6, kin-29, act-3, snx-14, C34B2.11, sur-5, plpp-1.1, W04G3.5, tpa-1, F11D5.1, eat-6, srlf-12, swsn-6, ina-1, T24F1.4, cdh-4, fkh-7, clc-1, K07C5.3, ect-2, cit-1.2, unk-1, klp-4, snb-2, lst-4,
C18B2.4, mrpl-44, R02E12.5, cey-2, cls-2, F53B1.2, trxr-1, ncx-2, glutaredoxin, prmt-1, lat-2, hda-3, atrn-1, ags-3, dhhc-8, fhip-1, Y41E3.1, mlc-5, twk-1, sax-1, T25B9.12, F38A5.2, F13E6.1, C56C10.11, C18D11.1,
ceh-31, F13E6.2, srap-1, gap-2, dmd-7, apa-2, rpl-19, unc-57, npr-25, insc-1, unc-23, cab-1, skat-1, rom-4, vem-1, trx-3, scpl-1, col-36, noca-2, let-19, F57G12.1, swsn-7, sli-1, C14H10.2, ZC443.4,
F54G2.1, K08H10.2, acs-19, nlp-2, hsp-3, kcc-1, hsp-6, rpl-29, lgc-57, mrck-1, rab-35, nhr-11, ptrn-1, ced-9, E01G6.2, mua-6, snx-3, pir-2, F18G5.6, W05B5.1, C06G1.1, snr-1, F32D8.15, let-2, col-156,
rab-14, dyn-1, F31E8.4, tnt-2, Y56A3A.2, sto-6, slc-25A26, pmk-3

microRNA family (representative): cel-miR-85
